Trypanosoma brucei: curated Gene Ontology annotations (part 2 of 2)
Source: UniProt-GOA
Evidence codes: EXP inferred from experiment; HDA high-throughput direct assay; IC inferred by curator; IDA direct assay; IEP expression pattern; IGI genetic interaction; IMP mutant phenotype; IPI physical interaction; ISA sequence alignment; ISM sequence model; ISO sequence orthology; RCA reviewed computational analysis; TAS traceable author statement

cytoplasmic exosome (RNase complex) (cellular component, GO:0000177)
- EAP4: part of, IDA PMID:12821657
- RRP6: part of, IDA PMID:11447124

cytoplasmic stress granule (cellular component, GO:0010494)
- O96971: located in, IDA PMID:23382864

cytosol (cellular component, GO:0005829)
- Q967T0: located in, IDA PMID:16413404
- Q8MX28: located in, IDA PMID:27426054
- Q95WV4: located in, IDA PMID:16321390
- tryS: located in, TAS PMID:1444271
- HDO2: located in, IDA PMID:20624217
- Q26801: located in, IDA PMID:20231285
- HDO1: located in, IDA PMID:20624216
- AK1: located in, IDA PMID:23776565; located in, ISO PMID:10625703

endomembrane system (cellular component, GO:0012505)
- Rab11: located in, IDA PMID:11683389

endoplasmic reticulum (cellular component, GO:0005783)
- ACS2: located in, IDA
- PEX11: located in, IDA PMID:9649425
- Q26733: located in, IDA PMID:8227199; located in, EXP PMID:20052285

endosome (cellular component, GO:0005768)
- Rab11: located in, IDA PMID:11683389

exosome (RNase complex) (cellular component, GO:0000178)
- RRP4 (S1 motif domain-containing protein): part of, IDA PMID:12821657
- EAP4: part of, IDA PMID:12821657
- RRP41B: part of, IDA PMID:12821657
- RRP6: part of, IDA PMID:12821657
- RRP41A: part of, IDA PMID:12821657
- RRP45 (Rrp45p homologue): part of, IDA PMID:12821657
- EAP2 (Ribosomal RNA-processing protein 43): part of, IDA PMID:12821657
- RRP40: part of, IDA PMID:12821657
- CSL4 (Csl4p homologue): part of, IDA PMID:12821657

glycosome (cellular component, GO:0020015)
- galE (UDP-glucose 4-epimerase): located in, IDA PMID:24792668
- Q967T0: located in, IDA PMID:16413403; located in, IDA PMID:16413404; located in, IDA PMID:24792668
- PEX11: located in, IDA
- g6pd: located in, IDA; located in, IDA PMID:10867008; located in, IDA PMID:24792668
- 6pgl: located in, IDA PMID:24792668; located in, EXP PMID:10867008
- HK: located in, IDA; located in, IDA PMID:22619756; located in, IDA PMID:24792668
- PPDK: located in, IDA; located in, IDA PMID:24792668; located in, IDA PMID:9653123
- TryP1: located in, IDA PMID:18242729
- ACS1: located in, IDA PMID:24792668
- FBPase: located in, IDA; located in, IDA PMID:24792668
- gpx3 (Glutathione peroxidase): located in, IDA PMID:24792668
- AK1: located in, IDA PMID:18242729; located in, IDA PMID:23776565

glycosome membrane (cellular component, GO:0046860)
- PEX2: located in, TAS PMID:12077356
- PEX11: located in, IDA PMID:9649425

kinetochore (cellular component, GO:0000776)
- PAP: located in, HDA PMID:31795916

kinetoplast (cellular component, GO:0020023)
- Q8WRE7: located in, IDA
- Q95W12: located in, IDA
- Q952G2: located in, IDA
- Q95W13: located in, IDA
- Q26801: located in, IDA PMID:12123446
- Q8MQU0: located in, IDA
- ligIV-alpha: located in, IDA PMID:15821136
- mMDH (Malate dehydrogenase): located in, IDA

lysosomal membrane (cellular component, GO:0005765)
- MBAP2: located in, ISA
- MBAP1 (Membrane-bound acid phosphatase 1): located in, ISA

mRNA editing complex (cellular component, GO:0045293)
- MP46: part of, IDA PMID:12649499
- MP44: part of, RCA PMID:12649499
- Q95W14: part of, IDA PMID:11564867

membrane (cellular component, GO:0016020)
- Q7Z029: located in, ISM
- ACS2: located in, TAS PMID:11535136
- ACS3: located in, TAS PMID:11535136
- MSP-C: located in, ISM
- ACS4: located in, TAS PMID:11535136
- VCP: located in, IDA PMID:10029305
- ACS1: located in, TAS PMID:11535136

microtubule (cellular component, GO:0005874)
- Q9NI44: located in, ISM

microtubule organizing center (cellular component, GO:0005815)
- Q94771: located in, IDA PMID:9044046

mitochondrial inner membrane (cellular component, GO:0005743)
- mMDH: located in, RCA PMID:19834910

mitochondrial mRNA editing complex (cellular component, GO:0031019)
- Q95W12: part of, IDA PMID:11564867; part of, RCA PMID:26991453
- MP46: part of, RCA PMID:26991453
- MP44: part of, RCA PMID:26991453
- Q95W15: part of, RCA PMID:26991453
- MP100 (Endonuclease/exonuclease/phosphatase domain-containing protein): part of, RCA PMID:26991453
- Q952G2: part of, RCA PMID:26991453
- Q95W13: part of, RCA PMID:26991453
- MP99: part of, IDA PMID:20018860; part of, RCA PMID:26991453
- MP61: part of, IDA PMID:12649499; part of, RCA PMID:26991453
- gBP21: part of, RCA PMID:26991453
- MP67: part of, IDA PMID:12649499
- Q95W14: part of, RCA PMID:26991453
- MP24: part of, IDA PMID:12649499; part of, RCA PMID:26991453

mitochondrial outer membrane (cellular component, GO:0005741)
- CYC2: located in, IDA PMID:23221899
- ACS4: located in, IDA PMID:23221899
- ACS1: located in, IDA PMID:23221899

mitochondrion (cellular component, GO:0005739)
- RBP38: located in, IDA PMID:12796301; located in, RCA PMID:20660476
- Q8WRE7: located in, IDA; located in, IDA PMID:11792845; located in, RCA PMID:20660476
- Q964F0: located in, IDA PMID:11443076; located in, RCA PMID:20660476
- mHel61: located in, IDA PMID:21321231; located in, IDA PMID:9271369; located in, RCA PMID:20660476
- mTryP: located in, IDA PMID:11522350; located in, RCA PMID:20660476
- O97134 (Apocytochrome c1): located in, IDA; located in, RCA PMID:20660476
- Q8MX28: located in, ISM
- Q95W12: located in, RCA PMID:20660476
- POLIB: located in, RCA PMID:20660476; located in, ISM PMID:15223320
- POLID: located in, IDA PMID:18849470; located in, RCA PMID:20660476
- H25N7.10 (Uncharacterized protein H25N7.10): located in, IDA
- MP46: located in, RCA PMID:20660476
- RBP16: located in, IDA PMID:10207031; located in, RCA PMID:20660476
- GDH: located in, IDA PMID:18242729; located in, RCA PMID:20660476; located in, TAS PMID:10376989
- MTRNAP: located in, RCA PMID:20660476
- MP44: located in, RCA PMID:20660476
- MCA1: located in, IDA PMID:12062425
- Q95W15: located in, IDA PMID:11564867; located in, RCA PMID:20660476
- MP100: located in, RCA PMID:20660476
- Q952G2: located in, IDA; located in, IDA PMID:11250905; located in, RCA PMID:20660476
- Q95W13: located in, IDA; located in, IDA PMID:11564867; located in, RCA PMID:20660476
- MP99: located in, RCA PMID:20660476
- MP61: located in, RCA PMID:20660476
- gBP21: located in, IDA PMID:9013632; located in, RCA PMID:20660476
- MP67: located in, RCA PMID:20660476
- Q8MQU0: located in, RCA PMID:20660476
- ligIV-alpha: located in, RCA PMID:20660476
- Q95W14: located in, IDA PMID:11564867; located in, RCA PMID:20660476
- Q6T6J9 (Piwi domain-containing protein): located in, ISO
- MP24: located in, RCA PMID:20660476
- mMDH: located in, IDA; located in, IDA PMID:16321390; located in, IDA PMID:9603490

nuclear cyclin-dependent protein kinase holoenzyme complex (cellular component, GO:0019908)
- Q8I8A8: part of, IDA PMID:12682070
- CYC6: part of, IDA PMID:12682070

nuclear exosome (RNase complex) (cellular component, GO:0000176)
- EAP4: part of, IDA PMID:12821657
- RRP6: part of, IDA PMID:17118470

nuclear lumen (cellular component, GO:0031981)
- Q964F0: located in, IDA
- mHel61: located in, IDA
- EAP4: located in, IDA
- DNAJ: located in, IDA
- gpx1: located in, IDA
- RRP41A: located in, IDA
- GPI12: located in, IDA
- Rpn6: located in, IDA
- gBP21: located in, IDA
- HDO2: located in, IDA
- Q9BMX8: located in, IDA

nuclear pore (cellular component, GO:0005643)
- Sm-G: part of, IDA

nuclear speck (cellular component, GO:0016607)
- Lsm5: located in, IDA PMID:17105994
- tsr1ip: located in, IDA PMID:24922194

nuclear stress granule (cellular component, GO:0097165)
- O96971: located in, IDA PMID:23382864

nucleolus (cellular component, GO:0005730)
- RRP41B: located in, IDA
- RBP16: located in, IDA
- PAP: located in, IDA

nucleoplasm (cellular component, GO:0005654)
- RBP38: located in, IDA
- Sm-F: located in, IDA
- Rpt2: located in, IDA
- RHS1a (Retrotransposon hot spot (RHS) protein): located in, IDA
- Q967T0: located in, IDA
- ACS3: located in, IDA
- RRP41B: located in, IDA
- Sm-G: located in, IDA
- CDC47: located in, IDA
- Rpn5: located in, IDA
- Rpn1: located in, IDA
- g6pd: located in, IDA
- Q95WV4: located in, IDA
- Rpn12: located in, IDA
- Rpt1: located in, IDA
- VCP: located in, IDA
- Rpt6: located in, IDA
- Q9NIH4: located in, IDA PMID:10671379
- tsr1ip: located in, IDA
- PAP: located in, IDA
- La: located in, IDA PMID:10671379
- Q26791: located in, IDA
- Rpn7: located in, IDA
- psa7: located in, IDA

nucleus (cellular component, GO:0005634)
- TBP34: located in, IDA PMID:9574912
- NHP2: located in, IDA PMID:28727848
- PMS1 (Putative mismatch repair protein PMS1): located in, IDA PMID:28727848
- EAP4: located in, IDA PMID:28727848
- Sm-F: located in, ISM; located in, IPI with GeneDB:Tb927.7.3120 PMID:19429779
- MSH2: located in, IDA PMID:28727848
- Q8I8A8: located in, IDA PMID:29530930
- Q8MX28: located in, IDA PMID:27426054; located in, IDA PMID:28727848
- Q95W12: located in, IDA PMID:28727848
- HDO4: located in, IC PMID:20624217
- Lsm4: located in, ISM
- Lsm5: located in, IDA PMID:28727848; located in, ISM
- Sm-G: located in, IDA PMID:28727848; located in, ISM; located in, IPI with GeneDB:Tb927.7.3120 PMID:19429779
- NDPK: located in, IDA PMID:11080591
- RRP6: located in, IDA PMID:17118470; located in, IDA PMID:28727848
- CDC47: located in, IDA PMID:21799014; located in, IDA PMID:28727848
- Rpn2 (Proteasome regulatory non-ATP-ase subunit 2): located in, IDA
- RRP41A: located in, IDA PMID:28727848
- RRP40: located in, IDA PMID:28727848
- Lsm7: located in, ISM; located in, IPI with GeneDB:Tb927.7.3120 PMID:19429779
- HAT2 (MYST-type HAT domain-containing protein): located in, IDA PMID:18631159; located in, IDA PMID:28727848; located in, IDA PMID:34407985
- CYC6: located in, IDA PMID:29530930
- O76225: located in, IDA PMID:15478808
- Mre11: located in, IDA PMID:28727848; located in, TAS PMID:12467970
- Sm-D1: located in, IDA PMID:28727848; located in, TAS PMID:10900267
- Lsm8: located in, IDA PMID:28727848; located in, IC PMID:14990572
- TBP37: located in, IDA PMID:9574912
- Q9NIH4: located in, IDA PMID:30993866
- tsr1ip: located in, IDA PMID:10477180
- RRP44 (Ribosomal RNA-processing protein 44): located in, IDA PMID:26946399
- PI3K: located in, IDA PMID:18796613
- Sm-E: located in, IDA PMID:28727848; located in, ISM; located in, IPI with GeneDB:Tb927.7.3120 PMID:19429779
- HDO1: located in, IDA PMID:20624216; located in, IDA PMID:28727848; located in, IDA PMID:34407985
- Q7Z011: located in, IDA PMID:28727848; located in, EXP PMID:12810956
- PAP: located in, IDA PMID:28456523; located in, IDA PMID:28727848
- La: located in, IDA PMID:30993866
- RHS4a: located in, IDA PMID:30544263

paraflagellar rod (cellular component, GO:0097740)
- PKA-R: located in, IDA

plasma membrane (cellular component, GO:0005886)
- Q86C61: located in, IDA PMID:14724285
- Q26765: located in, IDA PMID:30589893

proteasome activator complex (cellular component, GO:0008537)
- Q9U8G2: part of, IDA PMID:10567354

proteasome core complex, beta-subunit complex (cellular component, GO:0019774)
- Q9BMX8: part of, IDA PMID:7499235

proteasome regulatory particle (cellular component, GO:0005838)
- Rpt2: part of, IDA PMID:11854272
- Rpn3: part of, IDA PMID:11854272
- Rpn5: part of, IDA PMID:11854272
- Rpn12: part of, IDA PMID:11854272
- Rpn6: part of, TAS PMID:11854272
- Rpt6: part of, IDA PMID:11854272
- Rpt4: part of, IDA PMID:11854272
- Rpn11: part of, IDA PMID:11854272
- Rpn7: part of, IDA PMID:11854272
- Rpt3: part of, IDA PMID:11854272

ribosome (cellular component, GO:0005840)
- O77067: located in, ISM
- NHP2: located in, ISM

small nuclear ribonucleoprotein complex (cellular component, GO:0030532)
- Sm-D1: part of, ISM

sno(s)RNA-containing ribonucleoprotein complex (cellular component, GO:0005732)
- Sm-F: part of, ISM
- Sm-G: part of, ISM
- Sm-E: part of, ISM

spindle pole (cellular component, GO:0000922)
- Q94771: located in, IDA PMID:9044046

spliceosomal snRNP complex (cellular component, GO:0097525)
- Sm-F: part of, IPI with GeneDB:Tb927.7.3120 PMID:19429779
- Lsm5: part of, IPI with GeneDB:Tb927.7.3120 PMID:19429779
- Sm-G: part of, IPI with GeneDB:Tb927.7.3120 PMID:19429779
- Sm-E: part of, IPI with GeneDB:Tb927.7.3120 PMID:19429779

3',5'-cyclic-AMP phosphodiesterase activity (molecular function, GO:0004115)
- PDEB1: enables, IMP PMID:29672041

3',5'-cyclic-nucleotide phosphodiesterase activity (molecular function, GO:0004114)
- PDEB1: enables, IMP PMID:11930001
- PDE: enables, IMP PMID:11930001

3'-5' exonuclease activity (molecular function, GO:0008408)
- RRP6: enables, TAS PMID:11447124

3'-5'-RNA exonuclease activity (molecular function, GO:0000175)
- EAP4: enables, IDA PMID:12821657
- RRP40: enables, IDA PMID:11447124
- Q95W13: enables, IDA PMID:15749013

6-phosphogluconolactonase activity (molecular function, GO:0017057)
- 6pgl: enables, EXP PMID:10867008

ATP binding (molecular function, GO:0005524)
- mHel61: enables, ISM; enables, IMP PMID:21321231
- Q86C61: enables, TAS PMID:14724285
- NDPK: enables, ISM
- Q26798: enables, ISM
- Q26801: enables, ISM
- AK1: enables, ISO PMID:10625703
- Q26802: enables, ISM

ATP hydrolysis activity (molecular function, GO:0016887)
- VCP: enables, IDA PMID:10029305
- Rpt3: enables, TAS PMID:11854272

DNA binding (molecular function, GO:0003677)
- CDC47: enables, IDA PMID:21799014; enables, ISM
- MTRNAP: enables, ISM

DNA topoisomerase type I (single strand cut, ATP-independent) activity (molecular function, GO:0003917)
- Q7Z011: enables, EXP PMID:15478803

DNA-directed DNA polymerase activity (molecular function, GO:0003887)
- POLIB: enables, ISM
- POLID: enables, ISM

DNA-directed RNA polymerase activity (molecular function, GO:0003899)
- MTRNAP: enables, ISM

GTP binding (molecular function, GO:0005525)
- Rab11: enables, ISM
- erf3: enables, ISA
- ARL3: enables, ISM

GTPase activity (molecular function, GO:0003924)
- O76189: enables, ISM
- Q67BJ9: enables, ISM
- O76225: enables, ISM
- Rab11: enables, ISM
- TBRLP: enables, ISM
- RAB18: enables, ISM

L-alanine:2-oxoglutarate transaminase activity (molecular function, GO:0004021)
- Q964F0: enables, ISA

L-aspartate:2-oxoglutarate transaminase activity (molecular function, GO:0004069)
- Q964F1: enables, ISA

L-malate dehydrogenase (NAD+) activity (molecular function, GO:0030060)
- Q95WV4: enables, IDA PMID:11606232

N-acetylglucosaminylphosphatidylinositol deacetylase activity (molecular function, GO:0000225)
- GPI12: enables, IMP PMID:12364327

N-acetyltransferase activity (molecular function, GO:0008080)
- ARD1: enables, ISM

NADH dehydrogenase (ubiquinone) activity (molecular function, GO:0008137)
- Q8MQU0: enables, ISM PMID:12615338

RNA binding (molecular function, GO:0003723)
- RBP38: enables, IDA PMID:12796301
- TBP34: enables, IDA PMID:9247926
- Q95W12: enables, IDA PMID:18065716
- MP46: enables, ISM
- RBP16: enables, IDA PMID:10207031
- Q952G2: enables, IDA PMID:11250905
- PUF1: enables, TAS PMID:11897132
- TBP37: enables, IDA PMID:9247926
- Q9NIH4: enables, IDA PMID:10899586
- tsr1ip: enables, IDA PMID:10477180
- GRBC2: enables, IDA PMID:20086102
- gBP21: enables, IDA PMID:9013632
- O96971: enables, ISA
- La: enables, IDA PMID:10899586
- MP24: enables, RCA PMID:12649499

RNA endonuclease activity producing 5'-phosphomonoesters, hydrolytic mechanism (molecular function, GO:0016891)
- Q95W13: enables, IDA PMID:15749013

RNA helicase activity (molecular function, GO:0003724)
- mHel61: enables, IMP PMID:9271369

RNA nuclease activity (molecular function, GO:0004540)
- RLI: enables, IDA PMID:14668021

U2 snRNA binding (molecular function, GO:0030620)
- Lsm5: enables, IDA PMID:16977313

U6 snRNA 3'-end binding (molecular function, GO:0030629)
- Lsm8: enables, IMP PMID:14990572

UDP-glucose 4-epimerase activity (molecular function, GO:0003978)
- galE: enables, IDA PMID:11983889

acid phosphatase activity (molecular function, GO:0003993)
- MBAP2: enables, ISA

alpha-catenin binding (molecular function, GO:0045294)
- Q95W15: enables, IDA PMID:11564867

arginine kinase activity (molecular function, GO:0004054)
- AK1: enables, IDA PMID:23776565; enables, ISO PMID:11908902

cAMP-dependent protein kinase regulator activity (molecular function, GO:0008603)
- PKA-R: enables, ISM

catalytic activity (molecular function, GO:0003824)
- ARD1: enables, TAS PMID:11163439

cyclin binding (molecular function, GO:0030332)
- CYC2: enables, IDA PMID:10722661

cyclin-dependent protein serine/threonine kinase activity (molecular function, GO:0004693)
- cks1: enables, IDA PMID:12682070

cysteine-type endopeptidase activity (molecular function, GO:0004197)
- MCA1: enables, TAS PMID:12062425

cytochrome-c oxidase activity (molecular function, GO:0004129)
- MP67: enables, IDA PMID:17954557

damaged DNA binding (molecular function, GO:0003684)
- MSH2: enables, ISM
- Mre11: enables, TAS PMID:12467970

electron transfer activity (molecular function, GO:0009055)
- O97134: enables, ISM

endonuclease activity (molecular function, GO:0004519)
- Q95W12: enables, IDA PMID:18065716

endopeptidase activity (molecular function, GO:0004175)
- Rpn12: enables, IDA PMID:11854272
- PRCE: enables, TAS PMID:9741626
- Q9BMX8: enables, TAS PMID:9741626
- psa7: enables, ISM

fatty-acyl-CoA synthase activity (molecular function, GO:0004321)
- ACS2: enables, IDA PMID:11535136
- ACS3: enables, IDA PMID:11535136
- ACS4: enables, IDA PMID:11535136
- ACS1: enables, IDA PMID:11535136

fructose 1,6-bisphosphate 1-phosphatase activity (molecular function, GO:0042132)
- FBPase: enables, ISA

glucose-6-phosphate dehydrogenase activity (molecular function, GO:0004345)
- g6pd: enables, IDA PMID:10867008

hexokinase activity (molecular function, GO:0004396)
- HK: enables, IDA PMID:12144928

histone H4 acetyltransferase activity (molecular function, GO:0010485)
- HAT2: enables, IDA PMID:18631159

histone acetyltransferase activity (molecular function, GO:0004402)
- HAT2: enables, ISA

histone deacetylase activity (molecular function, GO:0004407)
- HDO4: enables, IDA PMID:20624217
- HDO1: enables, IDA PMID:20624216

hydrolase activity (molecular function, GO:0016787)
- Mre11: enables, ISM

identical protein binding (molecular function, GO:0042802)
- VCP: enables, IDA PMID:10029305

mRNA binding (molecular function, GO:0003729)
- TBP34: enables, IDA PMID:26784394
- ZFP: enables, IDA PMID:26784394
- Q952G2: enables, IDA PMID:26784394
- PUF1: enables, IDA PMID:26784394
- TBP37: enables, IDA PMID:26784394
- Q9NIH4: enables, IDA PMID:26784394
- gBP21: enables, IDA PMID:26784394
- PAP: enables, IDA PMID:26784394
- La: enables, IDA PMID:26784394
- erf3: enables, IDA PMID:26784394

malate dehydrogenase activity (molecular function, GO:0016615)
- Q95WV4: enables, IDA PMID:11606232
- mMDH: enables, EXP PMID:16321390

metal ion binding (molecular function, GO:0046872)
- Q967T0: enables, ISM

metalloendopeptidase activity (molecular function, GO:0004222)
- MSP-C: enables, ISM

methionyl-tRNA formyltransferase activity (molecular function, GO:0004479)
- Q8WRE7: enables, IDA PMID:11792845

microtubule binding (molecular function, GO:0008017)
- Q94771: enables, TAS PMID:9044046

nuclease activity (molecular function, GO:0004518)
- MP67: enables, RCA PMID:12649499

nucleic acid binding (molecular function, GO:0003676)
- ZFP: enables, ISM
- PAP: enables, ISM

nucleoside diphosphate kinase activity (molecular function, GO:0004550)
- NDPK: enables, TAS PMID:11080591

nucleoside diphosphate phosphatase activity (molecular function, GO:0017110)
- Q6IEK0: enables, ISA

oxidoreductase activity (molecular function, GO:0016491)
- GDH: enables, ISM
- mMDH: enables, EXP PMID:16321390

phosphate ion binding (molecular function, GO:0042301)
- NHP2: enables, IDA PMID:30230089
- PPDK: enables, IDA PMID:30230089
- FBPase: enables, IDA PMID:30230089

phosphoric ester hydrolase activity (molecular function, GO:0042578)
- Q27787: enables, ISM

phosphotransferase activity, alcohol group as acceptor (molecular function, GO:0016773)
- PI3K: enables, ISM

poly(A) binding (molecular function, GO:0008143)
- O96971: enables, ISA

protein binding (molecular function, GO:0005515)
- TBP34: enables, IPI with GeneDB:Tb927.8.760 PMID:12076772; enables, IPI with GeneDB:Tb927.10.2370 PMID:30993866
- Q8I8A8: enables, IPI with GeneDB:Tb927.10.4990 PMID:12682070
- Lsm5: enables, IPI with GeneDB:Tb927.7.3120 PMID:16977313
- CYC2: enables, IPI with GeneDB:Tb927.10.4990 PMID:10722661
- Q95W15: enables, IPI with UniProtKB:Q86MV5 PMID:12820966; enables, IPI with UniProtKB:Q86MV5 PMID:20362585
- Q952G2: enables, IPI with GeneDB:Tb927.8.8170 PMID:30120147
- CYC6: enables, IPI with GeneDB:Tb927.10.4990 PMID:12682070
- TBP37: enables, IPI with GeneDB:Tb927.8.760 PMID:12076772; enables, IPI with GeneDB:Tb927.10.2370 PMID:30993866
- Q9NIH4: enables, IPI with GeneDB:Tb927.3.3490 PMID:30993866
- GRBC2: enables, IPI with UniProtKB:B6SBL8 PMID:20086102
- gBP21: enables, IPI with GeneDB:Tb927.8.8170 PMID:30120147
- PI3K: enables, IPI with UniProtKB:Q387I9 PMID:18796613
- sra (VSG-like protein): enables, IPI with UniProtKB:O14791 PMID:12621437
- La: enables, IPI with GeneDB:Tb927.3.3490 PMID:30993866
- GRBC1: enables, IPI with UniProtKB:B6SBL9 PMID:20086102
- TRF (Microspherule protein N-terminal domain-containing protein): enables, IPI with UniProtKB:Q387L4 (occurs in chromosome, telomeric region) PMID:19345190

protein kinase activity (molecular function, GO:0004672)
- Q26798: enables, ISM
- Q26801: enables, IDA PMID:12123446

protein serine/threonine kinase activity (molecular function, GO:0004674)
- Q26802: enables, ISM

protein serine/threonine phosphatase activity (molecular function, GO:0004722)
- Q27787: enables, ISA

pyrophosphatase activity (molecular function, GO:0016462)
- Q7Z029: enables, ISM
- Q7Z030 (V-type proton ATPase proteolipid subunit): enables, IDA PMID:14615483

ribonuclease III activity (molecular function, GO:0004525)
- MP61: enables, RCA PMID:12649499; enables, IMP PMID:16269544

snRNA binding (molecular function, GO:0017069)
- Sm-D1: enables, ISM

structural constituent of cytoskeleton (molecular function, GO:0005200)
- TrypARP: enables, ISM

structural constituent of ribosome (molecular function, GO:0003735)
- O77067: enables, ISM
- NHP2: enables, ISM

structural molecule activity (molecular function, GO:0005198)
- Q9NI45: enables, TAS PMID:11121746
- Q9NI44: enables, ISM

superoxide dismutase activity (molecular function, GO:0004784)
- Q967T0: enables, ISM

telomeric repeat DNA binding (molecular function, GO:0042162)
- O96971: enables, IDA PMID:29385523

thymidine kinase activity (molecular function, GO:0004797)
- Q8MX28: enables, ISM; enables, IMP PMID:27820863

transferase activity, transferring phosphorus-containing groups (molecular function, GO:0016772)
- AK1: enables, ISM

trypanothione-disulfide reductase (NADPH) activity (molecular function, GO:0015042)
- mTryP: enables, IDA PMID:11522350
- tryS: enables, TAS PMID:1444271
- TryP1: enables, ISA

tryparedoxin peroxidase activity (molecular function, GO:0033196)
- mTryP: enables, IDA PMID:32388269

zinc ion binding (molecular function, GO:0008270)
- GPI12: enables, IMP PMID:15817455
- Q95W13: enables, IDA PMID:15749013
